Disease: autosomal dominant intellectual developmental disorder 46
Species: Mus musculus
Database: Alliance of Genome Resources disease annotations
Description: An autosomal dominant intellectual developmental disorder that has material basis in heterozygous mutation in the KCNQ5 gene on chromosome 6q14.
Identifier: DOID:0080237
Synonyms: autosomal dominant mental retardation 46; INTELLECTUAL DISABILITY, AUTOSOMAL DOMINANT 46; KCNQ5-RELATED CONDITION; MRD46
Parent terms: is a autosomal dominant intellectual developmental disorder
Evidence codes: IEA electronic annotation

Associated genes (1):
- Kcnq5 (potassium voltage-gated channel, subfamily Q, member 5): implicated via orthology, IEA based on KCNQ5 (Hsa)
